Organism: Caenorhabditis elegans
Source: WormBase anatomy annotations

Genes expressed here (4):
- egl-18 (Putative transcription factor egl-18): WBPaper00004833
- hlh-1 (Myoblast determination protein 1 homolog): WBPaper00001358
- unc-130 (Forkhead box protein unc-130): WBPaper00040986
- elt-6 (Transcription factor elt-6): WBPaper00004833

Structure: MSapappa
Embryonic cell of pedigree MSapappa.
Identifier: WBbt:0006495
Parent terms: is a body wall muscle cell from MS lineage; is a embryonic cell; is a DML muscle
